# ZBTB24 (zinc finger and BTB domain containing 24)

Organism: Homo sapiens
Source: ChEA3 tissue library, hematopoietic
Content: genes co-expressed with the factor in samples of this tissue

Co-expressed genes (300):
HMGN1P11, RPE65, OR52E6, RP11-159H20.3, RP4-663N10.3, ZNF965P, AC008069.2, RP11-321L2.3, RPS20P25, SNX18P4, RP11-366M4.2, RABGAP1, OR7E91P, AC005229.7, EDN2, RP11-399F4.1, RP11-420K10.1, DEFB4A, LAPTM4BP2, SPA17P1, NIPBL, RP11-111F5.6, CTC-559E9.2, PDGFD, PCDHB2,
RP1-125I3.4, RP11-510M2.4, GOLGA2P10, EIF4A1P3, RP11-11L12.2, CLK2P1, ACCS, WDR45BP1, CTC-360J11.5, RP11-298I3.5, KLHL22, NEUROD4, RP11-512N21.1, NDUFA5P6, HAUS8P1, TRAV17, CCDC7, RP11-305E17.4, MTND3P19, RP11-794C22.2, RP11-51E20.1, FRMD7, AC006987.4, U82670.9, RP11-20P5.2,
RP1-273G13.1, CRYBB2P1, RP11-358N4.6, NT5C3B, TRNT1, IFT140, FERMT1, RBMY1HP, RPSAP24, KRABD5, RPL12P43, CCDC61, RP11-480O10.2, SYF2P2, SUSD4, MTCO3P2, RP11-570P14.1, TAMM41, AC005517.3, RPL21P75, AC243587.1, HMGN2P5, ANKRD31, TAFA4, RP11-250H24.2,
AC017080.1, NRAP, KATNAL2, PRRT3, RP11-345K9.3, CCNDBP1, RP3-525L6.2, BANF1P2, NBPF25P, RP11-550C4.4, ZNF157, LSM1P1, RP11-384C12.1, PWWP2AP1, RP11-473P24.2, RP11-561O4.1, PNN, PHKA2, ATP8B3, YWHAZP7, ZDHHC21, RP11-26H16.1, RUSC2, UGT2A1, AC006328.1,
AC012005.2, RP11-326L9.2, OR10J4, PCTP, SUCLA2P3, UBL3, ARHGAP10, RP11-317B17.3, MYO9B, CYP17A1, FOXI3, ZBED1P1, RP11-436P7.1, TATDN2P3, MAST1, PRR13P5, RPL37P1, ARL4AP1, MUSK, LGALS17A, RP11-91P24.3, CTD-2503O16.1, KLK1, RP11-118B18.3, OAF,
FSCN3, MUC1, NBPF26, NCOA3, RP11-144H23.2, AC026248.1, SHBG, CLNK, FOXL2NB, RPL21P33, AC025750.5, GOLGA6L7, RP11-33E15.1, DCTN1, NPM1P41, RP11-72H11.1, TRBV7-1, PSMC1P12, HAUS1P1, HOXC6, RPS6P22, RP1-138B7.6, SPINK5, SMURF2, AFG3L1P,
CCNL2, SREK1IP1, TAF5, FNBP4, CTD-2331H12.8, RP11-54J7.2, KCNAB3, RP13-157F18.2, RP1-140J1.4, RP11-9D8.1, RP11-40H20.5, RP3-393E18.1, RP3-461F17.3, AP000859.4, OR2P1P, UBN2, FGG, AC087499.7, HOXC11, RP5-884M20.4, ANKRD36B, CTD-3131K8.1, ZRANB3, RP11-799D4.1, CRYBB2,
RPL5P25, CDY11P, RSF1, SLC16A11, IDH3A, SPACA1, OR7E85P, ZIK1P1, ANKRD6, RP11-820K3.3, PPIG, KERA, RPS3P7, RP11-443C10.3, AC006445.7, TCP11X2, PPM1M, FLJ42102, TTF1, CSNK2A1, OR6C6, DRC3, BRS3, CTC-518B2.8, NDUFS5P6,
RPS26P13, RP11-15H20.2, RPL21P112, OR2H1, RP11-340I6.5, MTCO2P15, ABHD1, LL22NC03-24A12.8, ZMYND11, TPST2P1, GTF2IRD1, ARL2BPP7, TRBV3-2, HEY2, SPOCK3, RP13-225O21.5, NELFE, THNSL2, HRH1, FCMR, ADGRD2, NBPF10, IL5RA, MTND4LP1, PRR18,
ZMYM6, VTA1P1, RP11-391J13.1, SETX, ARX, DNM1P47, RAB26, ZFY, ZNF407, RPL12P13, RP11-569G9.7, PEX1, PITPNM3, CTD-2651B20.4, MTCO2P9, RP4-612B18.1, SCN2B, SUN3, KRTAP10-3, KRT8P18, SMAD4, RPL21P129, FOXE3, RP11-42L13.3, MAN1C1,
PCDHB11, ZNF433, TBC1D8B, RP11-303G3.6, RP11-665C16.1, ZRANB1, RP11-209A2.1, HMGN2P4, PROKR1, RP11-558O12.1, OR1I1, RP11-692M12.5, CUBNP2, RP11-307O1.1, RP11-265D20.1, RP11-624J6.2, ABHD17AP9, RP11-151F5.2, FGF1, DUX4L47, RPL21P120, AP000281.1, PROM2, RPL21P66, ERVFRD-1,
KRT16P4, RASA4CP, RP11-817O13.1, ZNF589, TRAJ12, CRYBA1, DRD3, CTD-2503O16.3, RP11-478C6.6, SSTR3, GGCX, PPBPP1, CTC-425K20.1, BBS10, KCNK10, RGS22, LRRC3, AC009120.3, RP11-432I13.6, SNX19P3, FAM90A24, TRAJ59, PGM5P2, KRTAP6-3, LYPD4
